# protein-N-terminal asparagine amidohydrolase activity

Organism: Caenorhabditis elegans
Source: Gene Ontology annotations
Aspect: molecular function
Evidence codes: IEA electronic annotation

Catalysis of the reaction: N-terminal L-asparaginyl-[protein] + H+ + H2O = N-terminal L-aspartyl-[protein] + NH4+. This reaction is the deamidation of an N-terminal asparagine residue in a peptide or protein.

Genes annotated directly (1):
- R06C7.6 (Protein N-terminal glutamine amidohydrolase): enables, IEA

Identifier: GO:0008418
Parent terms: is a protein asparagine deamidase activity
